TASOSARTAN
Homo sapiens, Probes & Drugs

Targets (4):
- AGTR2 (angiotensin II receptor type 2): biochemical pActivity 8.4
- PDE3A (phosphodiesterase 3A): biochemical pActivity 5.84
- AGTR1 (angiotensin II receptor type 1): biochemical pActivity 8.28
- TBXA2R (thromboxane A2 receptor): cellular pActivity 5.09
